Organism: Homo sapiens
Source: Enrichr library Rummagene signatures
Set type: gene sets mined from supplementary tables of open-access papers
Resource: https://rummagene.com/

Labelled down (29):
NDUFB8, NDUFB7, COX7C, NDUFC2, NDUFS4, NDUFV2, NDUFS5, NDUFAB1, NDUFC2-KCTD14, COX15, NDUFA2, NDUFA1, NDUFB2, NDUFB11, UQCRC1, NDUFS8, NDUFV3, COX7B, NDUFA7, COX4I1, NDUFA9, COX10, UQCRQ, UQCR10, UQCR11,
COX8A, NDUFB9, COX6A1, NDUFA11

Set: PMC7471622-mmc5.xlsx-down Wih Age NB adult-Unnamed 5
Study: PMC7471622
